# positive regulation of mitotic nuclear envelope disassembly

Organism: Macaca mulatta
Source: Gene Ontology annotations
Aspect: biological process
Evidence codes: IEA electronic annotation

Any process that activates or increases the frequency, rate or extent of mitotic nuclear envelope disassembly.

Genes annotated directly (1):
- PLK1 (polo like kinase 1): involved in, IEA

Identifier: GO:1905559
Synonyms: positive regulation of mitotic nuclear envelope breakdown; positive regulation of mitotic nuclear envelope catabolism; positive regulation of mitotic nuclear envelope degradation; up regulation of mitotic nuclear envelope breakdown; up regulation of mitotic nuclear envelope catabolism; up regulation of mitotic nuclear envelope degradation
Parent terms: is a positive regulation of cellular component organization; is a positive regulation of cell cycle process; is a regulation of mitotic nuclear envelope disassembly
Regulates: positively regulates mitotic nuclear membrane disassembly
